# lymph node necrosis

Organism: Mus musculus
Source: Mouse Genome Informatics, Mammalian Phenotype annotations of single-gene genotypes

morphological changes resulting from pathological death of some or all lymph node tissue; usually due to irreversible damage

Genes whose perturbation gives this phenotype (5):
- Alo1: Alo1/Alo1<+> PMID:15854131; Alo1/Alo1 PMID:15854131
- Alo2: Alo2/Alo2 PMID:15854131; Alo2/Alo2<+> PMID:15854131
- Fas (Fas cell surface death receptor): Fas<lpr>/Fas<lpr> PMID:309911; Fas<lpr>/Fas<lpr> PMID:6609979
- Prf1 (perforin 1 (pore forming protein)): Prf1<tm1Sdz>/Prf1<tm1Sdz> PMID:15069016
- Ripk1 (receptor (TNFRSF)-interacting serine-threonine kinase 1): Ripk1<tm1Led>/Ripk1<tm1Led> PMID:9529147

Identifier: MP:0031052
Synonyms: necrotic lymph node; necrotic lymph nodes
Parent terms: is a abnormal lymph node morphology
